Organism: Homo sapiens
Source: Enrichr library Rare Diseases AutoRIF Gene Lists
Set type: genes associated with a disease
Resource: https://amp.pharm.mssm.edu/geneshot/

Genes (102):
- ABO (ABO, alpha 1-3-N-acetylgalactosaminyltransferase and alpha 1-3-galactosyltransferase)
- ACE (angiotensin I converting enzyme)
- ACTN4 (actinin alpha 4)
- AGA (aspartylglucosaminidase)
- ALB (albumin)
- ANG (angiogenin)
- ANGPTL4 (angiopoietin like 4)
- APOE (apolipoprotein E)
- APOL1 (apolipoprotein L1)
- BAD (BCL2 associated agonist of cell death)
- BCR (BCR activator of RhoGEF and GTPase)
- C2 (complement C2)
- C3 (complement C3)
- C4B (complement C4B (Chido/Rodgers blood group))
- C5 (complement C5)
- C6 (complement C6)
- C7 (complement C7)
- C9 (complement C9)
- CA2 (carbonic anhydrase 2)
- CASP3 (caspase 3)
- CAST (calpastatin)
- CCL2 (C-C motif chemokine ligand 2)
- CCN2 (cellular communication network factor 2)
- CD14 (CD14 molecule)
- CD19 (CD19 molecule)
- CD2 (CD2 molecule)
- CD2AP (CD2 associated protein)
- CD34 (CD34 molecule)
- CD4 (CD4 molecule)
- CD40 (CD40 molecule)
- CD59 (CD59 molecule (CD59 blood group))
- CD68 (CD68 molecule)
- CD80 (CD80 molecule)
- CDKN1A (cyclin dependent kinase inhibitor 1A)
- CDKN1B (cyclin dependent kinase inhibitor 1B)
- CEACAM5 (CEA cell adhesion molecule 5)
- CGN (cingulin)
- CIC (capicua transcriptional repressor)
- COL4A3 (collagen type IV alpha 3 chain)
- COL4A4 (collagen type IV alpha 4 chain)
- COL4A5 (collagen type IV alpha 5 chain)
- CR1 (complement C3b/C4b receptor 1 (Knops blood group))
- CRP (C-reactive protein)
- EGF (epidermal growth factor)
- EGFR (epidermal growth factor receptor)
- EPCAM (epithelial cell adhesion molecule)
- FOXP3 (forkhead box P3)
- GAN (gigaxonin)
- GNS (glucosamine (N-acetyl)-6-sulfatase)
- HLA-A (major histocompatibility complex, class I, A)
- HLA-B (major histocompatibility complex, class I, B)
- HLA-DQA1 (major histocompatibility complex, class II, DQ alpha 1)
- HLA-DQB1 (major histocompatibility complex, class II, DQ beta 1)
- HLA-DRB1 (major histocompatibility complex, class II, DR beta 1)
- HP (haptoglobin)
- ICAM1 (intercellular adhesion molecule 1)
- IL10 (interleukin 10)
- INS (insulin)
- KIT (KIT proto-oncogene, receptor tyrosine kinase)
- KY (kyphoscoliosis peptidase)
- MGA (MAX dimerization protein MGA)
- MGP (matrix Gla protein)
- MKI67 (marker of proliferation Ki-67)
- MLN (motilin)
- MOK (MOK protein kinase)
- MPG (N-methylpurine DNA glycosylase)
- MPO (myeloperoxidase)
- NMS (neuromedin S)
- NPHS1 (NPHS1 adhesion molecule, nephrin)
- NPHS2 (NPHS2 stomatin family member, podocin)
- PAM (peptidylglycine alpha-amidating monooxygenase)
- PCNA (proliferating cell nuclear antigen)
- PGD (phosphogluconate dehydrogenase)
- PIGN (phosphatidylinositol glycan anchor biosynthesis class N)
- PKD2 (polycystin 2, transient receptor potential cation channel)
- PLA2G4A (phospholipase A2 group IVA)
- PLA2R1 (phospholipase A2 receptor 1)
- POLE (DNA polymerase epsilon, catalytic subunit)
- POMC (proopiomelanocortin)
- PTGS2 (prostaglandin-endoperoxide synthase 2)
- PTS (6-pyruvoyltetrahydropterin synthase)
- RAN (RAN, member RAS oncogene family)
- RARA (retinoic acid receptor alpha)
- REN (renin)
- RHO (rhodopsin)
- RHOA (ras homolog family member A)
- SCT (secretin)
- SRC (SRC proto-oncogene, non-receptor tyrosine kinase)
- SRI (sorcin)
- SYNPO (synaptopodin)
- TG (thyroglobulin)
- TGFB1 (transforming growth factor beta 1)
- THSD7A (thrombospondin type 1 domain containing 7A)
- THY1 (Thy-1 cell surface antigen)
- TNF (tumor necrosis factor)
- TNN (tenascin N)
- TRPM2 (transient receptor potential cation channel subfamily M member 2)
- TTPA (alpha tocopherol transfer protein)
- VEGFA (vascular endothelial growth factor A)
- VIP (vasoactive intestinal peptide)
- VWF (von Willebrand factor)
- WT1 (WT1 transcription factor)

Set: Membranous nephropathy
